# Apolipoprotein

Organism: Homo sapiens
Source: Human Protein Atlas

Genes (18):
- APOA1 (apolipoprotein A1)
- APOA2 (apolipoprotein A2)
- APOA4 (apolipoprotein A4)
- APOA5 (apolipoprotein A5)
- APOB (apolipoprotein B)
- APOC1 (apolipoprotein C1)
- APOC2 (apolipoprotein C2)
- APOC3 (apolipoprotein C3)
- APOC4 (apolipoprotein C4)
- APOD (apolipoprotein D)
- APOE (apolipoprotein E)
- APOF (apolipoprotein F)
- APOH (apolipoprotein H)
- APOL1 (apolipoprotein L1)
- APOL3 (apolipoprotein L3)
- APOL4 (apolipoprotein L4)
- APOM (apolipoprotein M)
- APOO (apolipoprotein O)
